lateral part of the isB
Mus musculus, Enrichr library Allen Brain Atlas

Set type: genes expressed above or below the brain average in a brain structure
Resource: http://www.brain-map.org/

Up-regulated or higher (301):
Abat, Acaca, Acly, Agpat4, Agr3, Agtr2, Aida, Ak7, Akr1b1, Akr1b10, Aldh1a1, Aldoc, Amigo2, Ampd2, Ankrd24, Ankrd34b, Antkmt, Apeh, Arl10, Armcx6, As3mt, Asb14, Asb4, Asl, Atp6v1g1,
Awat2, Bbs4, C20ORF96, C9orf72, Cacna2d2, Calcr, Camp, Capsl, Carmil3, Casp9, Cast, Cbln4, Ccdc158, Ccdc78, Ccdc89, Ccl28, Cd3g, Cd83, Cdc6, Cdh23, Cdhr2, Cdhr4, Cds2, Cdyl2, Cep43,
Chaf1b, Chat, Chrna5, Chrnb3, Cideb, Clcn5, Clcn6, Clptm1l, Clrn3, Clu, Cntn1, Cntnap3, Cpa5, Crbn, Crip3, Cryba1, Cryba2, Crybb2, CSHL1, Gip, Cthrc1, Cubn, Cul4b, Cxcl2, Cyp2s1,
Dbx1, Ddc, Dennd1b, Dennd3, Disp1, Dlec1, Dlk1, Dll1, Dnajc12, Dnpep, Dph3, Drc11, Drd2, Eef1e1, Efcab5, Ehd4, Elovl6, Eml2, En1, Esr2, Esrrb, Exd1, Fah, Fam149a, Fam169a,
Fam184a, Fchsd1, Fdft1, Fen1, Fgd5, Fkbp11, Foxa1, Gabrq, Galnt4, Gch1, Gjd3, Glb1, Glra3, Gltpd2, Glyctk, Gpc5, Gpr101, Gpr37, Grb10, Grem2, Gucy2c, Gyg1, Haus4, Hcrtr1, Hdac6,
Hmgcll1, Hpf1, Htr1a, Ibsp, Icmt, Idh1, Ier3ip1, Igdcc4, Igsf10, Il27ra, Inpp5f, Insig1, Irx1, Irx2, Irx4, Isca2, Isl2, Itga8, Itgad, Kank4, Kcnd3, Kcnk7, Kcns3, Kif3a, Klf11,
Klhl1, Krt4, Lancl3, Lctl, Lipa, Lix1, Lmln, Lmx1b, Lrrc3b, Lrrc43, Lrrc46, Lrrc69, Lsm5, Maged2, Maoa, Maob, Mapk15, Ebf3, Mif, Mkrn2, MMP23B, Mobp, Mos, Mrpl19, Mrpl22,
Pip, Mvd, Mvk, Myom3, Nanos3, Ncam1, Ndufaf2, Nemp1, Nhlrc1, Nkain4, Noc3l, Nol7, Npas1, Nsmaf, Ntn1, Ntsr1, Odf4, Oprl1, Oprm1, Or4q3, Pafah1b3, Pals1, Panx1, Paqr5, Pax5,
Pax7, Pbx3, Pcdhac1, Pcdhac2, Pdilt, Pgghg, Pgm1, Pgrmc2, Phb1, Pigl, Plce1, Plcxd3, Plekhg4, Pms1, Pnoc, Ppil3, Ppl, Prkra, Prmt2, Ptger2, Ptov1, Ptpn11, Tns1, Rab34, Rac3,
Rcan3, Reg3a, Rgs2, Rida, Rigi, Rimklb, Rit2, Rnf152, Rnf170, Rpl12, Rraga, Rragb, S100a10, S100a9, Sc5d, Sdc2, Sec24a, Setd4, Sh2d7, Slc10a2, Slc10a4, Slc17a8, Slc18a2, Slc18a3, Slc19a3,
Slc22a3, Slc23a3, Slc35h1, Slc37a2, Slc46a2, Slc4a9, Slc5a7, Slc6a2, Slc6a3, Slc6a4, Smad9, Sncg, Snx6, Spag16, Spsb2, Ston2, Tacr3, Teddm1a, Tektl1, Tmc1, Tmem154, Tonsl, Tph2, Traf3, Trappc4,
Tshr, Tspan6, Ttc12, Ttc23l, Ttf2, Ttll8, Tubgcp3, Ube2v2, Uck1, Ugdh, Umod, Upf2, Usp39, Usp8, Uspl1, Vat1, Vhl, Vipr2, Vit, Vma12, Vwa5b1, Washc4, Wwp2, Xrcc3, Zfp14,
ZNF384

Down-regulated or lower (300):
Abhd12b Acap2 Acap3 Acvr1c Adamdec1 Adamts15 Adamts8 Adora1 Alkbh8 Alpi Alpk1 Ankrd2 Ankrd22 Aqp2 Arid5a Arpc2 Arpp21 Asxl3 Axin2 B4galt4 Baz1a Bcl2l11 Bcl7c Bdkrb2 Bmp4
Bsx Btbd3 C12ORF73 C16ORF95 C19ORF43 C19ORF67 C1ORF95 C1qtnf7 C4ORF47 C6ORF15 C9ORF173 C9ORF50 Calhm4 Calhm5 Camk2a Cbr3 Cbr4 Ccdc86 Ccnc Ccng1 Cd300lb Cd37 Cdk13 Cdk19 Ceacam19
Celf2 Cemip2 Cenph Cfap52 Ciz1 Clca2 Clec4a2 Clec4g Ccr4 Col7a1 Cox7a1 Cpped1 Crtc2 Cry2 Cryl1 Csrnp2 Cst5 Ctcf Ctdspl Cuzd1 Cwc25 Cyb5r2 Cyp24a1 Cysltr2 Dars2
Dbx2 Ddah2 Dhx33 Dio2 Disc1 Dlgap1 Dnajc16 Drc5 Dscam Eef2kmt Eefsec Egfl7 Egr3 Hlf Epha1 Ets2 Exoc3l2 F11r Fam81a Fap Fat4 Fbn2 Fbxl6 Fbxo6 Fgfr1op2
Fkbp5 Fndc3b Foxd1 Foxg1 Foxl1 Foxr1 Frzb Furin Fyb2 Gabra5 Galnt14 Gas7 Gkn1 Glipr2 Gmeb2 Gna14 Gng10 Gpa33 Gpr15 Gpr151 Gpr35 Gprc5a Grpr Gstm5 Gtf2a1
Hivep2 Hivep3 Hk2 Hnf4a Hnrnpf Hoxa7 Hoxb3 Hoxd13 Hrh1 Hscb Il1rap Il21r Il6ra Inf2 Inhba Inhbe Insrr Ints7 Isx Ivns1abp Iyd Jam2 Kcnip2 Kcnv1 Kctd17
KIAA0247 Kiss1 Klhl10 Krt24 Krt31 Lhx2 Lhx6 Lima1 Ly96 Mafb Mapk4 Matn2 Mbtps2 Mdfic Mef2c Mef2d Mettl6 Mgat4a Mid1 Mier2 Mixl1 Mlec Mmd Mov10 Mpig6b
Msh4 Mstn Mtmr12 Mzf1 Ncf2 Neurl3 Noc2l Nol4 Nr2c2ap Nr2f6 Nr4a3 Nuak1 Numb Ociad2 Otol1 Otub2 Oxnad1 Pcdhga1 Pcdhgb2 Pcdhgb6 Pcdhgc5 Pdlim5 Per1 Pheta2 Phkg1
Pik3r1 Pip5k1b Plcb2 Pnmt Polq Ppp1r35 Ppp3ca Prf1 Prpf3 Prr15l Prx Psmd8 Ptk2b Ptpn3 Ptpn4 Ptprr Ramp1 Rap2b Rbfox1 Rem2 Rgs4 Ripor2 Rnf167 Ror2 Rorb
Rspo1 Rspo2 Rtn4rl1 Rybp Sdf2l1 Sec24c Sec63 Serpinb9 Serpinc1 Sfswap Sidt1 Siglecl1 Ska1 Slc16a8 Slc17a7 Slc46a1 Slc4a11 Socs6 Son Sorbs1 Sorcs2 Sost Sowaha Spata2l Spc24
Spib Srsf4 Sumo3 Sycp1 Tbx10 Tbx4 Tctn2 Tdo2 Tekt5 Terf1 Tex28 Thrb Tiam1 Tiam2 Ticam1 Tiparp Tmem215 Tmem42 Tnfrsf25 Tns4 Traip Trim11 Trip13 Trp73 Trps1
Tsen34 Tssk3 Txlnb Txndc2 Txnip Ubxn6 UGT2B10 UGT2B7 Uhrf2 Unc5c Usp16 Usp28 Usp3 Vangl1 Vegfc Vil1 Wnt10a Xpa Xrcc1 Yap1 Zbtb7c Zfp41 Zfp637 Zfyve21 ZNF613
